Organism: Homo sapiens
Source: GenCC gene-disease validity submissions

Genes (4):
- CCDC22 (CCC complex scaffolding subunit CCDC22): supportive (autosomal recessive, Orphanet) PMID:24916641
- DPYSL5 (dihydropyrimidinase like 5): supportive (autosomal recessive, Orphanet) PMID:33894126
- VPS35L (VPS35 endosomal protein sorting factor like): limited (autosomal recessive, Franklin by Genoox) PMID:31712251; supportive (autosomal recessive, Orphanet) PMID:31712251
- WASHC5 (WASH complex subunit 5): supportive (autosomal recessive, Orphanet) PMID:24065355

Disease: Ritscher-Schinzel syndrome
Identifier: MONDO:0019078
